# EKC/KEOPS complex

Organism: Xenopus tropicalis
Source: Gene Ontology annotations
Aspect: cellular component
Evidence codes: IBA biological aspect of ancestor; IEA electronic annotation

A protein complex involved in t6A tRNA modification. For example, in Saccharomyces cerevisiae the complex contains Bud32p, Kae1p, Gon7p, Cgi121p, and Pcc1p.

Genes annotated directly (5):
- gon7 (GON7 subunit of KEOPS complex): part of, IEA
- tp53rk (TP53 regulating kinase): part of, IEA; IBA
- lage3 (L antigen family member 3): part of, IBA
- tprkb (TP53RK binding protein): part of, IBA
- osgep (O-sialoglycoprotein endopeptidase): part of, IEA; IBA

Identifier: GO:0000408
Synonyms: endopeptidase-like kinase chromatin-associated protein complex; KEOPS/EKC complex; kinase, putative endopeptidase and other proteins of small size protein complex
Parent terms: is a transferase complex
